Transcription factor: SNAPC2 (small nuclear RNA activating complex polypeptide 2)
Species: Homo sapiens
Database: ChEA3 tissue library, circulatory
Content: genes co-expressed with the factor in samples of this tissue

Co-expressed genes (300):
ATG4D SGTA STUB1 NCLN SIRT6 SLC25A22 MYDGF R3HDM4 MAP7D1 TRAPPC14 AGTRAP TMEM115 CLPP SLC10A3 FARSA GUK1 MTX1 GNB2 TRIP6 RBM42 EMC6 ASCC2 RPS19BP1 TSPAN17 ASMTL
CHLSN C11orf68 CCDC71 IMPDH1 MRPL4 LMF2 TRADD SLX9 SCYL1 ABCB8 RNF25 YDJC ATP6V0C DDX49 RAB5C TPRN EHD1 FDX2 SRM PHF23 TSPO PIN1 TFPT AKT1S1 BIN3
ESS2 JOSD2 HGS B4GALT2 BAD MED22 DDRGK1 YKT6 CPTP TPD52L2 NTMT1 RHOG KCTD17 COPE OVCA2 ZNF668 ASB6 EMD SLC35C1 KLF16 KCTD5 ARHGDIA SCAMP3 UBE2J2 PPP1R12C
TMEM222 KTI12 PSMD3 MON1A UBL7 GIPC1 PEPD CCDC137 CCDC124 GRINA UBE2Z CFAP184 CENPT NAPA CDC37 TMED9 HPS1 PARS2 FKBPL HGH1 SDF4 ALDOA PLOD3 GEMIN7 MRPL43
REXO4 TICAM1 RHOT2 CCDC51 LASP1 MAEA CIB1 SUPT5H RHBDD3 BBLN SLC61A1 ZNF653 YIF1B ATP5MF-PTCD1 EEFSEC ZNHIT2 MZT2B DRAP1 CCM2 THAP4 KLC2 SLC52A2 RPS6KB2 TNFRSF12A MPG
DOHH SCAF1 POLR2E SHARPIN BYSL ZNF787 INO80E ADPRS FAM86EP THAP7 CHMP6 CEP170B PCBP4 NT5C CTB-50L17.10 MIER2 KCTD2 MRPL12 LRFN4 MAP2K2 FKBP8 SF3B5 SLC25A38 GTF2F1 DCTN3
ISOC2 MIF MAP1S ZYX TRAPPC1 RABGGTA FLYWCH2 SLC38A12 UNC119 MFSD12 NDUFS8 PPP6R1 COTL1 FTSJ1 CHCHD2 POLDIP2 MIGA2 SDHAF1 CLPTM1 FAM53A PI4K2A VPS37C VPS9D1 OTUD5 SIGMAR1
ICAM3 NME4 RPS6KA4 ATG4B DDT B3GAT3 AAMP ZNF319 ZFPL1 ZNF777 IKBKG AP2S1 VARS1 YIF1A TWF2 ZNF768 FXYD5 KDM8 CLTB RIC8A PRKCD PREB VASP MLST8 DOLPP1
MRPL28 ARAF AKR7A2 SCO2 SLC39A13 ELOF1 ALG3 NLE1 SACK1G ALG1 NSMF GORASP1 P4HB TRMT1 CAPN1 AGAP2 CDC34 CD151 VPS25 ERCC2 MPV17L2 CLBA1 FAM50A TSR3 CDK5
MUL1 ERCC1 GADD45GIP1 XKR8 TMEM11 RMDN3 ELOVL1 B3GALT6 IMP4 LIN37 FAM86C1P ZFPM1 ULK3 SSH3 MAPK7 PEX14 ARL8A ELP5 LRWD1 SLC66A1 ATP6V0D1 SMPD2 G6PC3 MMP17 PPAN
OXLD1 DNAJC30 SPINDOC ABHD16B PORCN RHOC C19orf47 SLC39A3 PEX39 POMT2 RRAS ARHGEF1 RELL2 TSSC4 TFE3 RAB35 RFNG NAT14 CLTA ZDHHC12 CDK2AP2 MPDU1 KCTD13 PTDSS2 PPP1R18
NDUFB7 NUBP2 GPS1 MGAT1 CDIPT SSNA1 CYSRT1 BCAT2 GDI1 TRIM11 HAGHL CHID1 ZDHHC18 SPHK1 CFAP410 TESK1 NFKBIL1 WDR25 SPATC1L SLC75A1 RBCK1 WDR46 ABCF3 GPR137 SLC2A4RG
